# positive regulation of protein secretion

Organism: Xenopus tropicalis
Source: Gene Ontology annotations
Aspect: biological process
Evidence codes: ISS sequence or structural similarity

Any process that activates or increases the frequency, rate or extent of the controlled release of a protein from a cell.

Genes annotated directly (3):
- golph3l (golgi phosphoprotein 3-like): acts upstream of or within, ISS
- pofut3 (protein O-fucosyltransferase 3): acts upstream of or within, ISS
- pofut4 (protein O-fucosyltransferase 4): acts upstream of or within, ISS

Further genes annotated to more specific terms (5):
LOC101733670, c2cd2l, gcg, adcy8, gck

Identifier: GO:0050714
Synonyms: up regulation of protein secretion; up-regulation of protein secretion; upregulation of protein secretion
Parent terms: is a regulation of protein secretion; is a positive regulation of protein transport; is a positive regulation of secretion by cell
Regulates: positively regulates protein secretion
Child terms with annotated genes: positive regulation of insulin secretion (5)
